Zfp36l1 (zinc finger protein 36, C3H type-like 1)
Mus musculus, RegNetwork

Targets (4):
Dll4, Mapkapk2, Pcbd1, Ywhab
